GO term: actin cytoskeleton organization
Species: Drosophila melanogaster
Database: Gene Ontology annotations
Description: A process that is carried out at the cellular level which results in the assembly, arrangement of constituent parts, or disassembly of cytoskeletal structures comprising actin filaments and their associated proteins.
Identifier: GO:0030036
Synonyms: actin cytoskeleton organisation
Parent terms: is a cytoskeleton organization; is a actin filament-based process
Child terms with annotated genes: actin filament organization (125); actin modification (1); cortical actin cytoskeleton organization (65); establishment or maintenance of actin cytoskeleton polarity (3); actomyosin structure organization (87); myosin filament organization (7); postsynaptic actin cytoskeleton organization (1)
Aspect: biological process
Evidence codes: IBA biological aspect of ancestor; IDA direct assay; IEA electronic annotation; IEP expression pattern; IGI genetic interaction; IMP mutant phenotype; IPI physical interaction; ISS sequence or structural similarity; TAS traceable author statement

Genes annotated directly (58):
- Src64B (Src oncogene at 64B): involved in, IMP PMID:15979065
- gukh (GUK-holder): involved in, IEA; IBA
- Vps4 (Vacuolar protein sorting 4): involved in, IMP PMID:19194501
- sn (singed): involved in, IMP PMID:19592575
- CG10939 (uncharacterized protein): involved in, IMP PMID:20215404
- RhoGAP18B (Rho GTPase activating protein at 18B): involved in, IMP PMID:26366560
- ena (enabled): involved in, IMP PMID:19675132
- Btk (Bruton tyrosine kinase): involved in, IMP PMID:15979065
- Vav (Vav guanine nucleotide exchange factor): involved in, IDA PMID:15950967
- Hem (HEM-protein): involved in, IMP PMID:18003739
- pbl (pebble): involved in, IMP PMID:28923977
- Pten (Phosphatase and tensin homolog): involved in, IMP PMID:15743877
- Rho1 (Rho1): involved in, IMP PMID:15699213; IDA PMID:24388847; IMP PMID:24388847
- blow (blown fuse): involved in, IMP PMID:18003739; IBA
- Pkn (Protein kinase N): involved in, IMP PMID:24388847
- jar (jaguar): involved in, IMP PMID:7790355
- Dg (Dystroglycan): involved in, IMP PMID:21943192
- trio (trio): involved in, IEP PMID:10798396
- lark (lark): involved in, IMP PMID:15452872
- mon2 (monensin sensitivity 2): involved in, IMP PMID:21610029
- puc (puckered): involved in, IMP PMID:9472024
- Arp3 (Actin-related protein 3): involved in, IPI with Arpc1 PMID:12007413; IMP PMID:18003739
- Rab11 (Rab11): involved in, IMP PMID:14530382
- pod1 (pod1 coronin): involved in, IDA PMID:12948445; IEA
- cpa (capping protein alpha): involved in, IMP PMID:16143599; IBA
- Rok (Rho kinase): involved in, IMP PMID:16887114; IMP PMID:24388847; IMP PMID:24995985; IEA
- LIMK1 (LIM domain kinase 1): involved in, IDA PMID:11027607; IBA
- Shrm (Shroom): involved in, IMP PMID:20549743
- otu (ovarian tumor): acts upstream of, IMP (happens during ovarian fusome organization) PMID:9344535
- Moe (Moesin): involved in, IMP PMID:12360288
- dia (diaphanous): involved in, IMP PMID:24388847; IEA
- sif (still life): involved in, IDA PMID:8999801; IEA
- Abi (Abelson interacting protein): involved in, IMP PMID:16155589; IMP PMID:19675132
- Mtl (Mig-2-like): involved in, IGI with Rac1, Rac2 PMID:24388847
- beta-Spec (beta Spectrin): involved in, IBA; IEA
- shot (short stop): involved in, TAS PMID:12867052; IMP PMID:33112231
- Arpc1 (Actin-related protein 2/3 complex, subunit 1): involved in, IMP PMID:11854309; IMP PMID:12007413; IEA
- asp (abnormal spindle): involved in, IMP PMID:11870210
- nuf (nuclear fallout): involved in, IMP PMID:14530382
- siz (schizo): involved in, IMP PMID:18003739
- RhoGEF2 (Rho guanine nucleotide exchange factor 2): involved in, IMP PMID:15699213; IMP PMID:28923977
- parvin (parvin): involved in, IEA; IBA
- Mrtf (Myocardin-related transcription factor): involved in, IMP PMID:15239956
- cpb (capping protein beta): involved in, IMP PMID:16143599; IEA; IBA
- l(2)gl (lethal (2) giant larvae): involved in, IMP PMID:18094021
- sns (sticks and stones): involved in, IMP PMID:18003739
- CG32264 (uncharacterized protein): involved in, ISS; IBA
- Arf6 (ADP ribosylation factor 6): involved in, IMP PMID:21976699
- spir (spire): involved in, TAS PMID:12877999
- RhoGEF3 (Rho guanine nucleotide exchange factor 3): involved in, IMP PMID:28923977
- Actn (alpha actinin): involved in, IMP PMID:17008069; IBA
- Cdc42 (Cell division cycle 42): involved in, TAS PMID:11700288; IMP PMID:24388847
- kel (kelch): involved in, IMP PMID:15979065
- SCAR (SCAR): involved in, IMP PMID:11854309; IMP PMID:18003739; IEA; IBA
- Rac1 (Rac1): involved in, IMP PMID:11110667; IMP PMID:11595182; IGI with Rac2, Mtl PMID:24388847
- mbc (myoblast city): involved in, IMP PMID:18003739; IMP PMID:21389053
- Rac2 (Rac2): involved in, IGI with Rac1, Mtl PMID:24388847
- sced (scrambled): involved in, IMP PMID:11146628; IMP PMID:12007413

Genes annotated directly: involved in, IEA (9):
- jbug (jitterbug)
- mwh (multiple wing hairs)
- Fhos (Formin homology 2 domain containing)
- CG5984 (uncharacterized protein)
- cher (cheerio)
- DAAM (Dishevelled Associated Activator of Morphogenesis)
- form3 (formin 3)
- capu (cappuccino)
- Frl (Formin-like)

Genes annotated directly: involved in, IBA (26):
- CG42319 (uncharacterized protein)
- CG32982 (uncharacterized protein)
- kst (karst)
- Actn3 (alpha actinin 3)
- CG43901 (uncharacterized protein)
- spdi (split discs)
- CG33521 (uncharacterized protein)
- ssh (slingshot)
- CenB1A (Centaurin beta 1A)
- rhea (rhea)
- Zasp67 (Z band alternatively spliced PDZ-motif protein 67)
- Mical (Molecule interacting with CasL)
- lft (lowfat)
- CG6324 (uncharacterized protein)
- Dys (Dystrophin)
- CG43658 (uncharacterized protein)
- alpha-Spec (alpha Spectrin)
- Zasp52 (Z band alternatively spliced PDZ-motif protein 52)
- vs (vesiculated)
- CG43102 (uncharacterized protein)
- CG3588 (uncharacterized protein)
- cdi (center divider)
- cv-c (crossveinless c)
- MICAL-like (MICAL-like)
- Zasp66 (Z band alternatively spliced PDZ-motif protein 66)
- Ehbp1 (Eps15 homology domain containing protein-binding protein 1)

Further genes annotated to more specific terms (177):
f, Septin1, Fim, Chd64, MnM, kug, Khc, Setd3, Cog7, IRSp53, Girdin, Sb, Myo10A, Arp2, Myo28B1, chic, Svil, Pka-R1, Septin4, pico, twf, zye, ghi, RhoBTB, bru1,
fliI, RhoL, psidin, coro, Arpc3A, Delta, sick, up, qua, bt, mew, Swip-1, sti, CG30183, swa, fws, if, wash, crb, Act57B, Obsc, brun, l(2)efl, dyl, tmod,
HSPC300, Septin2, Scgdelta, tal-2A, tal-AA, C3G, Septin5, Ced-12, Prm, Act42A, Mp20, Rab21, WASp, CCDC53, Det, Ack, Hip1, sau, mtm, Sec8, robo3, fln, ALiX, bond, FER,
CG5023, pav, Arpc5, loco, m, kon, rols, Pi4KIIIalpha, N, Galphai, cib, tal-3A, CanB2, Ack-like, ck, CG4036, btsz, wupA, sls, Hakai, moody, didum, Galphao, flr, tn,
Apc2, Act79B, Act5C, shi, osk, vib, twi, Arpc2, rt, gek, zip, mys, Nup154, pigs, pnut, Arpc3B, Msp300, Spn, Sbf, dachs, scra, tsr, IKKepsilon, how, sktl,
capt, cindr, hts, jvl, Myo81F, Mlp84B, DCP2, CG42673, Naus, CG3894, Pi3K68D, CG6873, sqh, Csk, Bsg, jv, RhoU, Myo95E, Myo61F, tw, Strump, Cyfip, Lasp, Tm2, unc-45,
Exo84, nesd, ball, Arpc4, Tm1, ctp, Act87E, p130CAS, Slik, RhoGAP102A, SelR, tyn, tal-1A, Act88F, mask, Sry-alpha, zormin, ed, bnk, Src42A, fwd, polo, Myo31DF, Mlc2, Ret,
Gel, Mhc
